# phototransduction, UV

Organism: Xenopus tropicalis
Source: Gene Ontology annotations
Aspect: biological process
Evidence codes: IEA electronic annotation

The sequence of reactions within a cell required to convert absorbed photons from UV light into a molecular signal; ultraviolet radiation is electromagnetic radiation with a wavelength in the range of 10 to 400 nanometers.

Genes annotated directly (1):
- opn5 (opsin 5): acts upstream of or within, IEA

Identifier: GO:0007604
Synonyms: phototransduction, ultraviolet light; phototransduction, ultraviolet radiation; phototransduction, UV light; phototransduction, UV radiation
Parent terms: is a phototransduction; is a detection of UV; is a cellular response to UV
